# positive regulation of protein kinase activity (GO:0045860)

Organism: Mus musculus
Source: miEAA, GO Annotations indirect mature

microRNAs (107):
- mmu-miR-17-5p
- mmu-miR-301a-3p
- mmu-miR-3470a
- mmu-miR-466i-5p
- mmu-miR-3473c
- mmu-miR-466p-3p
- mmu-miR-466k
- mmu-miR-205-5p
- mmu-miR-338-5p
- mmu-miR-324-3p
- mmu-miR-30c-5p
- mmu-miR-344f-5p
- mmu-miR-130b-3p
- mmu-miR-3081-3p
- mmu-miR-30e-5p
- mmu-miR-302d-3p
- mmu-miR-758-3p
- mmu-miR-297b-3p
- mmu-miR-466a-3p
- mmu-miR-466d-5p
- mmu-miR-741-3p
- mmu-miR-21a-5p
- mmu-miR-377-3p
- mmu-miR-721
- mmu-miR-301b-3p
- mmu-miR-467g
- mmu-miR-455-3p
- mmu-miR-3108-5p
- mmu-miR-99b-5p
- mmu-miR-666-3p
- mmu-miR-694
- mmu-miR-384-5p
- mmu-miR-295-3p
- mmu-miR-200c-3p
- mmu-miR-466a-5p
- mmu-miR-365-3p
- mmu-miR-294-3p
- mmu-miR-466b-3p
- mmu-miR-30d-5p
- mmu-miR-199a-5p
- mmu-miR-495-3p
- mmu-miR-30b-5p
- mmu-miR-130a-3p
- mmu-miR-136-5p
- mmu-miR-15a-5p
- mmu-miR-1192
- mmu-miR-1187
- mmu-miR-669e-5p
- mmu-miR-146a-5p
- mmu-miR-24-3p
- mmu-miR-2139
- mmu-miR-466e-3p
- mmu-miR-340-5p
- mmu-miR-124-3p
- mmu-miR-16-5p
- mmu-miR-590-3p
- mmu-miR-185-5p
- mmu-miR-19b-3p
- mmu-miR-223-3p
- mmu-miR-155-5p
- mmu-miR-466f-3p
- mmu-miR-140-5p
- mmu-miR-1b-5p
- mmu-miR-297a-5p
- mmu-miR-34b-5p
- mmu-miR-10b-5p
- mmu-miR-188-5p
- mmu-miR-1199-5p
- mmu-miR-3095-5p
- mmu-miR-7a-5p
- mmu-miR-5127
- mmu-miR-3473a
- mmu-miR-149-5p
- mmu-miR-19a-3p
- mmu-miR-370-3p
- mmu-miR-499-5p
- mmu-miR-362-5p
- mmu-miR-342-3p
- mmu-miR-26a-5p
- mmu-miR-181a-5p
- mmu-miR-714
- mmu-miR-467f
- mmu-miR-9-5p
- mmu-miR-345-3p
- mmu-miR-466e-5p
- mmu-miR-466p-5p
- mmu-miR-466d-3p
- mmu-miR-882
- mmu-miR-105
- mmu-miR-129-5p
- mmu-miR-343
- mmu-miR-664-3p
- mmu-miR-425-5p
- mmu-miR-504-5p
- mmu-miR-30a-5p
- mmu-miR-150-5p
- mmu-miR-208a-5p
- mmu-miR-466c-3p
- mmu-miR-876-3p
- mmu-miR-291a-3p
- mmu-miR-27a-3p
- mmu-miR-339-5p
- mmu-miR-3067-5p
- mmu-miR-291b-3p
- mmu-miR-544-5p
- mmu-miR-206-3p
- mmu-miR-466l-5p
